Factor: CG10543 (uncharacterized protein)
Species: Drosophila melanogaster
Database: ChIP-Atlas target genes
Method: ChIP-seq peaks within 1 kb of the transcription start site, averaged over public experiments; at most 1,000 genes are listed

Genes ranked by mean peak score (1000):
robo2 ORY cv-2 kek1 CG9932 sick CG1146 Exn pnt IP3K1 blow CG2224 CDase rib bbg apt caps Eip75B pum daw mtgo bnl DIP-epsilon CG13982 kay
emc Reg-2 dally SCaMC cpo pxb Tgi wg CG10492 Ptp99A pyr beat-IIIc Lmpt Pino Dif sgl Timp RhoGAP18B Hers CG6006 CG34136 Glut4EF vkg Ncc69 Pepck1
CG45087 FER Diap1 Eip78C CG7991 fok Tep4 mwh LysB CG5455 CG9896 Col4a1 Su(z)2 betaTub60D lola zfh1 D19B CG43293 stg CG45544 yuri Ppa RhoL Tl KP78b
KP78a Sesn CG46429 LanA wb Msp300 rho esg shot Pde11 CG42724 CG10286 CG13917 Sf3a1 Irc CLIP-190 rgn CG42663 Gdh Rsbp15 CG4860 Imp Gmap Toll-7 lama
CG46456 CG17292 spz Cyt-b5-r CG17928 CG6638 CG43078 ush hdly p CG8036 Unc-115a MED25 Hs6st GEFmeso CG42697 nero CG1910 kst Drsl6 Drsl1 Cyp6a9 Cyp6a20 ttk CG6847
Tob tna baf Cka smash IP3K2 CG1628 Bcat skd Inx2 SPoCk udd fng Cul4 CG31038 D19A CG7386 Sema5c AcCoAS Mnr Pdp1 alpha-Est10 CG42524 dlp RecQ5
CG5707 Orp8 Ndae1 CG32816 Ptx1 rut Hsp70Ab Hsp70Aa CG33090 QC Pde8 Psc p38b CG9008 CG10348 bin3 mfrn Gp93 CG11788 CG10444 CG15399 CG32982 Ugt302C1 Ntan1 PGRP-LF
edl TM4SF pdm3 p130CAS cv-c CG10433 Atpalpha sra Bin1 PRL-1 CG46309 Cyp309a1 CG31076 CG31075 Idh zormin mfas RapGAP1 CG8468 CG12290 nrv1 Myo31DF CG6094 Vha16-1 Gli
fru CG6126 CG31287 CG11050 bab2 Ttc7 nclb CG30016 CG30015 wnd jdp Tpi Piezo Acbp1 Tollo Gdap2 Best1 srp ftz-f1 Vti1b Vha100-2 smp-30 jvl CG1927 CG11815
Thor Kr-h1 eIF3l Nrx-IV Lrch Alp4 SLC5A11 Mmp1 CG8419 osp Cyp9f3 bun sty PH4alphaEFB Cyp4e2 cv-d Tet L LRP1 CG14757 Ser Hsp70Bb Tep3 Tep2 Pdk1
Pcd CG34296 PAN3 CG32486 by Rgl CG3164 trol Wdr92 Prestin CG4267 vir-1 Paics ex Men CG15097 CG15082 Gel scrib plum bowl Ugt35A1 CG14253 Esyt2 CG7920
Cftr ena Hil CG9945 fz2 Ppn Nrt GlcAT-S Vps33B Pvr Fur1 InR CG1850 chrb Indy CG4733 Atet yem Ctl2 CG31145 ctp Pp2C1 ps Rbfox1 pyd
ana loaf kuz glob1 B4 GLS firl mbl Itgbn CG42238 CG31705 Gale CG3036 raw GstD4 GstD3 GstD2 Ets21C Zmynd8 Rcd2 Diedel CG2310 oaf Slh Dscam1
kraken CG4291 Baldspot CG46339 olf186-M fwd E(spl)m3-HLH Prx2 CG5835 Idgf3 Doa knrl Nepl4 Idgf6 CG13252 cbt fz alpha-Man-IIb Gadd45 Hr38 Dyrk2 luna LpR2 kek4 RpL26
CG3902 MRP CG7518 CG44194 CG17327 Mekk1 CG10962 sdt Sfxn1-3 gem CG46319 blot CG30195 CG2852 CG42394 mld Pect CG9547 CG16972 mam tsh aop Ae2 jim a
Arc1 Mob2 CG6154 Ald1 dl Spn88Ea Gbs-70E Meltrin Lim1 ATP8B beta-Man CenG1A Trpm par-1 mei-W68 CG8306 Fatp3 mthl3 CG10764 cora Tfb1 Hr3 CG46321 Arc2 Mocs1
CG9743 CG6310 tral sti capt Tango14 mnd Hsp70Ba CG31710 vari boca Vps13 Rpe ImpL2 CG46460 zf30C Itpr tai AdamTS-A shn Fer2LCH Fer1HCH Gdi CG33298 ACOX1
lbe dnt Oatp74D CG6333 CG6891 CCKLR-17D3 EcR inaE CG14982 CG10863 M7BP cib Fhos Svil for tapas Cyp6d4 CG9360 MP1 Fkbp14 CG46395 CG31523 Rab32 ken Sirt1
DnaJ-H Elp6 Dic1 CG7458 alphaTub84B Tailor lilli NTPase CG31689 Plp sli Mmp2 thw spri Wdr62 Oat Spn27A CG34310 rost Ac76E CHKov1 CG9436 GILT1 Dpm3 CG6287
aralar1 pnr RN-tre CG10165 Samuel Socs36E CG17681 aqz Lrr47 Fatp1 raskol CG8173 Treh CG10527 glec H15 TfIIA-S Pli Hipk Cypl Mur2B CG46467 wgn rau GstE12
Df31 Adgf-A2 Adgf-A whd Pdcd4 Nuak yellow-f LanB2 fsd Pex13 nkd Tsp42Ef retn tun NFAT CG8249 CG30089 CG6293 rdog Tpst CG46311 Mec2 CG11899 Rtnl1 CG2201
CG10512 mrt CG34417 Prosap mthl14 E(bx) Pgant1 His4:CG33909 His4:CG33905 His4:CG33903 His4:CG33901 His4:CG33889 His4:CG33887 His4:CG33885 His4:CG33883 His4:CG31611 His3:CG33866 His3:CG33863 His3:CG33860 His3:CG33857 His3:CG33854 His3:CG33851 His3:CG33848 His3:CG33845 His3:CG33842
His3:CG33839 His3:CG33836 His3:CG33833 His3:CG33815 His3:CG33812 His3:CG33809 His3:CG33806 His3:CG33803 His3:CG31613 mtd CG7632 CG11309 Pvf2 rdx nmo Pop4 Csk fbp GstD1 siz CG10581 nub RpS28a Mgat2 Axn
FBXO11 CG12224 cic Vha68-2 foxo pes CG5704 sfl Vps8 CG42674 scf Akr1B dac Traf4 tara Vsx2 CG46385 fra peo CG12744 CG30046 Lac His1:CG33813 His1:CG31617 Ip6k
Npc2a Got2 aus sog Trim9 CG7149 noc jar Ptp10D NetA cact Strip Gtpx CG4278 cu Sec61alpha Daxx ZnT41F sqz crol MED19 CG7430 Klp64D Cyt-c1 Ccdc85
Nup93-1 Clic Jupiter CG14710 Ogdh Cpr73D CG32032 coro opa Ssdp CG7985 E23 Inos mthl1 SNRPG CG31183 CG13868 grn Uba1 egr arr His1:CG33864 His1:CG33849 His1:CG33846 His1:CG33843
His1:CG33840 His1:CG33837 His1:CG33804 Mrp4 puc His3:CG33830 His3:CG33827 His3:CG33824 His3:CG33821 His3:CG33818 Hexo2 CG11883 His2B:CG33868 His2A:CG33865 His2A:CG33862 His2A:CG33850 His2A:CG33847 His2A:CG33844 His2A:CG33841 His2A:CG33838 His2A:CG33835 His2A:CG33832 CG3376 CG34305 CG14642
spin mdy Pfrx Aldh Sarm chn CG42327 CG15365 Sirt2 CG4360 mid Hydr2 SNF4Agamma CG14450 CG11367 CG13893 prage nej Spt-I GLaz pelo hoip Pka-C1 galectin Naam
fray CG7694 Irk1 CG46310 Dfd Tmem131 CG7900 ATPCL red cad Tlk Rala Hnf4 mRpS16 cg CG31729 Zasp52 scyl CG8026 CG45085 Cipc ham Ubi-p63E trh alpha-Est9
mus312 mrva CG42307 CG10737 rdgB caup Reg-5 Wnt5 ome hang AnxB11 msi Pgk Bacc trio Moe kra SecS Tig Fic mRpL34 Sox14 PPP1R15 His2B:CG33908 His2B:CG33906
His2B:CG33900 His2B:CG33888 His2B:CG33886 His2B:CG33884 His2B:CG33882 His2B:CG33880 His2B:CG33878 His2B:CG33870 Dg GstT4 CG12725 how CG6966 RpL7-like Or71a JhI-21 CG34164 CG1092 Sfp26Ad Gpdh1 Usp1 ap Polr2A CG11699 CG7272
Dr chinmo SoxN His1:CG33852 His1:CG33807 His1:CG33801 Fit1 CG14995 otp btn Efa6 Jheh2 heph CG2003 subdued Spn CG30273 CG30269 gb ast S Der-1 CG5815 eater Syx1A
tei conv Sps1 CG1607 CG1572 klar Nepl20 Nepl19 BORCS6 CG1532 eyg sug Sugb E(spl)mbeta-HLH CG31431 CG31174 l(1)G0320 dap RpS28b crc Mondo SpdS Calr Vrp1 Mbs
Nplp2 Vsx1 Rgk1 CG11961 wun sea fabp CG9328 cnc Syn1 Slc45-1 CG7370 ctrip salm sut1 slv gro N CrebA nebu snRNP-U1-C gukh Cortactin AnxB9 Ugt35C1
lbk CG10731 CG10631 lili CG34150 Myo61F chk CG45092 PRAS40 CIA30 CG7601 CG17646 puf ash2 Pak3 CG10405 Sdb CG13631 mRpS6 Cip4 CG7737 His2B:CG33910 His2B:CG33902 His2B:CG33876 His2B:CG33874
His2B:CG33872 SKIP Galphao drn CG12895 unc-4 qm Srp19 CG14834 Nhe2 MESR3 Glt ClpX Mkp3 Cerk RpS17 MTF-1 cno mRpL55 cdi ATPsynD stck CG5390 CG4968 CG31337
kibra dock LamC CG3862 CG32369 wake mRpS31 hzg LRR Coq9 CG30496 chb ZnT63C CG14968 AsnS Ac78C Rdh1 mim Rab9 EndoA CheB42c CG14292 Nt5b dnc sr
Hsp83 CG14965 mlt Rel Nmdmc Mst85C CG18135 peb CtsL1 Cln7 AOX3 CG7720 Rab11 FASN1 CycE vg Pka-R2 Ilp8 CG12128 zip uzip spg out Apc bmm
Tdrd3 Gs1 Rm62 CG14085 Aldh7A1 upSET Nprl3 Men-b Mcad CG6051 Ank2 fat-spondin Eip63E Sc2 mirr Bsg ro T48 Strica GstE3 ssp3 Ctr9 Nt5a Cyp6a17 CG11686
Ace drpr Sdc Sara CG13891 Xrp1 mthl10 l(1)G0196 abd-A Ziz Obp28a mub ct bru2 CG9135 CG46306 COX7AL2 CG13004 vimar CG30156 CG17002 rgr Lnpk Pxn Dad
